Gene list: BUTYRIC ACID
Species: Homo sapiens
Database: Harmonizome dataset DGIdb Drug Targets 2026
Description: A four-carbon straight-chain saturated fatty acid. (Chemical Entities of Biological Interest Ontology, CHEBI_30772)
Link: https://dgidb.org/results?searchType=drug&searchTerms=BUTYRIC ACID
Set type: drug
Association: protein-drug associations by data aggregation and curation
Measurement: association by data aggregation

Genes (14):
- FFAR3 (free fatty acid receptor 3)
- FFAR2 (free fatty acid receptor 2)
- HDAC8 (histone deacetylase 8)
- HDAC2 (histone deacetylase 2)
- HDAC11 (histone deacetylase 11)
- HDAC3 (histone deacetylase 3)
- HDAC7 (histone deacetylase 7)
- HDAC10 (histone deacetylase 10)
- HDAC5 (histone deacetylase 5)
- HDAC4 (histone deacetylase 4)
- HDAC1 (histone deacetylase 1)
- HDAC9 (histone deacetylase 9)
- HCAR2 (hydroxycarboxylic acid receptor 2)
- HDAC6 (histone deacetylase 6)
